Disease: male reproductive system disease
Species: Xenopus laevis
Database: Alliance of Genome Resources disease annotations
Description: A reproductive system disease that affects male reproductive organs.
Identifier: DOID:48
Synonyms: male genital disease; male genital diseases
Parent terms: is a reproductive system disease; is a Male Urogenital Diseases
Child terms with annotated genes: male infertility (109); varicocele (2); penile disease (54); sexual dysfunction (8); testicular disease (57); prostate disease (529); infertility (123); Male Genital Neoplasms (511); Sexually Transmitted Diseases (113)
Further genes annotated only to more specific terms: 804
Evidence codes: IEA electronic annotation

Associated genes (2):
- wt1.L (WT1 transcription factor L homeolog): marker via orthology, IEA based on WT1 (Hsa)
- wt1.S (WT1 transcription factor S homeolog): marker via orthology, IEA based on WT1 (Hsa)
